# thyroxine 5-deiodinase activity (GO:0033798)

Organism: Homo sapiens
Source: miEAA, GO Annotations indirect mature

microRNAs (21):
hsa-miR-1257, hsa-miR-130b-5p, hsa-miR-3124-3p, hsa-miR-3685, hsa-miR-384, hsa-miR-4282, hsa-miR-4453, hsa-miR-4538, hsa-miR-4727-5p, hsa-miR-5001-3p, hsa-miR-5009-3p, hsa-miR-5193, hsa-miR-544a, hsa-miR-548e-5p, hsa-miR-5571-3p, hsa-miR-6738-3p, hsa-miR-6778-3p, hsa-miR-6791-3p, hsa-miR-6829-3p, hsa-miR-6836-3p, hsa-miR-7975
